# liothyronine

Organism: Rattus norvegicus
Source: DrugCentral

Targets (17):
- Gabra1 (gamma-aminobutyric acid type A receptor subunit alpha 1): pEC50 5.15; ion channel
- Gabra2 (gamma-aminobutyric acid type A receptor subunit alpha 2): pEC50 5.15; ion channel
- Gabra3 (gamma-aminobutyric acid type A receptor subunit alpha 3): pEC50 5.15; ion channel
- Gabra4 (gamma-aminobutyric acid type A receptor subunit alpha 4): pEC50 5.15; ion channel
- Gabra5 (gamma-aminobutyric acid type A receptor subunit alpha 5): pEC50 5.15; ion channel
- Gabra6 (gamma-aminobutyric acid type A receptor subunit alpha6): pEC50 5.15; ion channel
- Gabrb1 (gamma-aminobutyric acid type A receptor subunit beta1): pEC50 5.15; ion channel
- Gabrb2 (gamma-aminobutyric acid type A receptor subunit beta 2): pEC50 5.15; ion channel
- Gabrb3 (gamma-aminobutyric acid type A receptor subunit beta 3): pEC50 5.15; ion channel
- Gabrd (gamma-aminobutyric acid type A receptor subunit delta): pEC50 5.15; ion channel
- Gabre (gamma-aminobutyric acid type A receptor subunit epsilon): pEC50 5.15; ion channel
- Gabrg1 (gamma-aminobutyric acid type A receptor subunit gamma 1): pEC50 5.15; ion channel
- Gabrg2 (gamma-aminobutyric acid type A receptor subunit gamma 2): pEC50 5.15; ion channel
- Gabrg3 (gamma-aminobutyric acid type A receptor subunit gamma 3): pEC50 5.15; ion channel
- Gabrp (gamma-aminobutyric acid type A receptor subunit pi): pEC50 5.15; ion channel
- Gabrq (gamma-aminobutyric acid type A receptor subunit theta): pEC50 5.15; ion channel
- Thrb (thyroid hormone receptor beta): pIC50 8.74; transcription factor
